alkaline phosphatase activity
Drosophila melanogaster, Gene Ontology annotations

Catalysis of the reaction: a phosphate monoester + H2O = an alcohol + phosphate, with an alkaline pH optimum.

Identifier: GO:0004035
Parent terms: is a phosphatase activity
Aspect: molecular function
Evidence codes: IBA biological aspect of ancestor; IDA direct assay; IEA electronic annotation; ISS sequence or structural similarity

Genes annotated directly (2):
- Alp2 (Alkaline phosphatase 2): enables, IDA PMID:5902391; IEA; ISS; IBA
- Alp1 (Alkaline phosphatase 1): enables, IDA PMID:4199796; IEA; ISS; IBA

Genes annotated directly: enables, IEA; ISS; IBA (11):
Alp7, phu, Alp4, Alp8, Alp5, Alp11, Alp12, Alp9, Alp6, Alp13, Alp10
